# GOCC_PRECATALYTIC_SPLICEOSOME

Organism: Mus musculus
Source: MSigDB 2026.2.Mm, GO cellular component

precatalytic spliceosome

Members (73):
Bud13 Cenatac Cwc22 Cwc22rt3 Cwc27 Ddx23 Dhx16 Eftud2 Ik Kin Lsm2 Lsm3 Lsm4 Lsm5 Lsm6 Lsm7 Lsm8 Magohb Mfap1a Mfap1b Naa12 Pdcd7 Phf5a Prpf3 Prpf31
Prpf38a Prpf38b Prpf4 Prpf4b Prpf6 Prpf8 Rbm42 Rbmx2 Rnf113a1 Rnf113a2 Sart1 Scnm1 Sf3a1 Sf3a2 Sf3a3 Sf3b1 Sf3b2 Sf3b3 Sf3b4 Sf3b5 Sf3b6 Smu1 Snip1 Snrnp200 Snrnp25
Snrnp27 Snrnp35 Snrnp40 Snrnp48 Snrnp70 Snrpa Snrpa1 Snrpb Snrpb2 Snrpc Snrpd1 Snrpd2 Snrpd3 Snrpe Snrpf Snrpg Snu13 Srrm2 Txnl4b Usp39 Wbp4 Zmat2 Zmat5

Exact source: GO:0071011
